Organism: Mus musculus
Source: Gene Ontology annotations
Aspect: biological process
Further genes annotated only to more specific terms: 339
Evidence codes: IEA electronic annotation

Genes annotated directly (2):
- Map1b (microtubule-associated protein 1B): involved in, IEA
- Dlg4 (discs large MAGUK scaffold protein 4): involved in, IEA

GO term: developmental maturation
A developmental process, independent of morphogenetic (shape) change, that is required for an anatomical structure, cell or cellular component to attain its fully functional state.
Identifier: GO:0021700
Parent terms: is a developmental process
Child terms with annotated genes: synaptic vesicle maturation (29); pigment granule maturation (11); synapse maturation (22); anatomical structure maturation (283)
